dermatofibrosarcoma protuberans
Homo sapiens, Alliance of Genome Resources disease annotations

A fibrosarcoma that is located in the dermis laryer of the skin and that begins as a hard nodule and grows slowly.

Identifier: DOID:3507
Synonyms: Bednar's tumor; Bednar tumor; Darier Ferrand Tumor; Darier Hoffmann Tumor; dermatofibrosarcoma; Dermatofibrosarcoma Protuberans, Giant Cell
Parent terms: is a fibrosarcoma
Evidence codes: IAGP association of genotype and phenotype

Associated genes (2):
- COL1A1 (collagen type I alpha 1 chain): implicated, IAGP PMID:22153773; IAGP PMID:12641779
- PDGFB (platelet derived growth factor subunit B): implicated, IAGP PMID:12641779
